Gene set: Abnormal Palatal Mesenchymal Cell Proliferation MP:0021215
Species: Mus musculus
Database: Enrichr library MGI Mammalian Phenotype Level 4 2024
Set type: genes associated with a phenotype
Resource: http://www.informatics.jax.org/

Genes (11):
- Fgf10 (fibroblast growth factor 10)
- Fgf9 (fibroblast growth factor 9)
- Fgfr2 (fibroblast growth factor receptor 2)
- Gas1 (growth arrest specific 1)
- Tbx1 (T-box 1)
- Osr2 (odd-skipped related 2)
- Prickle1 (prickle planar cell polarity protein 1)
- Shox2 (SHOX homeobox 2)
- Six2 (sine oculis-related homeobox 2)
- Tbx2 (T-box 2)
- Tmem107 (transmembrane protein 107)
